# phosphatidylglycerol metabolic process

Organism: Escherichia coli K-12
Source: Gene Ontology annotations
Aspect: biological process
Evidence codes: IDA direct assay

The chemical reactions and pathways involving phosphatidylglycerols, any of a class of phospholipids in which the phosphatidyl group is esterified to the hydroxyl group of glycerol. They are important constituents of cell membranes.

Genes annotated directly (1):
- pldA (outer membrane phospholipase A): acts upstream of or within, IDA PMID:2653433

Further genes annotated to more specific terms (8):
- pgpC (phosphatidylglycerophosphatase C)
- pgpA (phosphatidylglycerophosphatase A)
- pssA (phosphatidylserine synthase)
- clsB (cardiolipin synthase B)
- clsC (cardiolipin synthase C)
- clsA (cardiolipin synthase A)
- pgpB (phosphatidylglycerophosphatase B)
- pgsA (CDP-diacylglycerol--glycerol-3-phosphate 3-phosphatidyltransferase)

Identifier: GO:0046471
Synonyms: phosphatidylglycerol metabolism
Parent terms: is a glycerophospholipid metabolic process
Child terms with annotated genes: phosphatidylglycerol biosynthetic process (8); cardiolipin metabolic process (4)
